# eye-antennal disc development

Organism: Drosophila melanogaster
Source: Gene Ontology annotations
Aspect: biological process
Evidence codes: IEA electronic annotation; IGI genetic interaction; IMP mutant phenotype

Progression of the eye-antennal imaginal disc over time, from its initial formation through to its metamorphosis to form adult structures including the eye, antenna, head capsule and maxillary palps.

Genes annotated directly (16):
- Bx42 (Bx42): involved in, IMP PMID:12204255
- chinmo (Chronologically inappropriate morphogenesis): involved in, IMP PMID:20412771
- Dad (Daughters against dpp): involved in, IMP PMID:16814276
- Delta (delta): involved in, IEA
- dpp (decapentaplegic): involved in, IMP PMID:16814276
- elB (elbow B): involved in, IMP PMID:17014842
- eyg (eyegone): involved in, IMP PMID:18639538
- Mcm10 (Minichromosome maintenance 10): involved in, IMP PMID:24686397
- N (Notch): involved in, IMP PMID:18639538
- noc (no ocelli): involved in, IGI with elB PMID:17014842
- pygo (pygopus): involved in, IMP PMID:15128670
- Rabex-5 (Rabaptin-5-associated exchange factor for Rab5): involved in, IMP PMID:20655224
- Ser (Serrate): involved in, IMP PMID:17090721; IEA
- toy (twin of eyeless): involved in, IMP PMID:11861484
- tsh (teashirt): involved in, IMP PMID:15110046
- vito (viriato): involved in, IMP PMID:21177347

Further genes annotated to more specific terms (49):
- ptc (patched)
- aos (argos)
- dan (distal antenna)
- sha (shavenoid)
- Egfr (Epidermal growth factor receptor)
- Axn (Axin)
- opa (odd paired)
- B-H1 (BarH1)
- Asx (Additional sex combs)
- ss (spineless)
- Ras85D (Ras oncogene at 85D)
- hyd (hyperplastic discs)
- sqa (spaghetti-squash activator)
- B-H2 (BarH2)
- salm (spalt major)
- rdo (reduced ocelli)
- Stat92E (Signal-transducer and activator of transcription protein at 92E)
- Poxn (Pox neuro)
- bab1 (bric a brac 1)
- upd1 (unpaired 1)
- trc (tricornered)
- hid (head involution defective)
- salr (spalt-related)
- fry (furry)
- ato (atonal)
- Dlip3 (Dorsal interacting protein 3)
- bab2 (bric a brac 2)
- ct (cut)
- ck (crinkled)
- dac (dachshund)
- f (forked)
- disco (disconnected)
- al (aristaless)
- Dll (Distal-less)
- fzr (fizzy-related)
- ey (eyeless)
- dany (distal antenna-young)
- eya (eyes absent)
- zip (zipper)
- oc (ocelliless)
- C15 (C15)
- Diap1 (Death-associated inhibitor of apoptosis 1)
- smo (smoothened)
- babo (baboon)
- danr (distal antenna-related)
- pnt (pointed)
- sn (singed)
- hop (hopscotch)
- lz (lozenge)

Identifier: GO:0035214
Parent terms: is a imaginal disc development
Child terms with annotated genes: eye-antennal disc morphogenesis (39); antennal development (27); ocellus development (4)
